Organism: Escherichia coli K-12
Source: Gene Ontology annotations
Aspect: molecular function
Evidence codes: IDA direct assay; IMP mutant phenotype

Genes annotated directly (1):
- cobB (CobB-S;protein-lysine deacetylase/desuccinylase/lipoamidase): enables, IDA PMID:15019790; IMP PMID:20345663; IDA PMID:29253849

GO term: NAD-dependent protein lysine deacetylase activity
Catalysis of the reaction: N(6)-acetyl-L-lysyl-[protein] + NAD+ + H2O = L-lysyl-[protein] + 2''-O-acetyl-ADP-D-ribose + nicotinamide. This reaction transfers an acetyl group from a protein to NAD, producing nicotinamide.
Identifier: GO:0034979
Synonyms: NAD(+)-dependent protein deacetylase
Parent terms: is a NAD-dependent protein lysine deacylase activity
